# negative regulation of flagellated sperm motility

Organism: Homo sapiens
Source: Gene Ontology annotations
Aspect: biological process
Evidence codes: IBA biological aspect of ancestor; IDA direct assay; IEA electronic annotation; IMP mutant phenotype

Any process that stops, prevents or reduces the frequency, rate or extent of flagellated sperm motility.

Genes annotated directly (3):
- EPPIN (epididymal peptidase inhibitor): involved in, IMP PMID:22075473; IBA
- SEMG2 (semenogelin 2): involved in, IEA
- SEMG1 (semenogelin 1): involved in, IMP PMID:19889947; IDA PMID:22075473; IEA

Identifier: GO:1901318
Parent terms: is a negative regulation of cilium movement; is a regulation of flagellated sperm motility; is a negative regulation of cilium-dependent cell motility; is a negative regulation of reproductive process
Regulates: negatively regulates flagellated sperm motility
